# mRNA transport

Organism: Aspergillus nidulans FGSC A4
Source: Gene Ontology annotations
Aspect: biological process
Evidence codes: IEA electronic annotation

The directed movement of mRNA, messenger ribonucleic acid, into, out of or within a cell, or between cells, by means of some agent such as a transporter or pore.

Genes annotated directly (2):
- ANIA_01531 (uncharacterized protein): involved in, IEA
- ANIA_02737 (mRNA export factor mexA): involved in, IEA

Further genes annotated to more specific terms (27):
- ANIA_01245 (proteasome regulatory particle lid subunit SEM1)
- ANIA_03651 (WD repeat-containing protein)
- hulA
- sub2
- ANIA_06142 (nuclear cap-binding protein subunit CBC2)
- ANIA_09109 (protein nup85)
- ANIA_07013 (THO complex subunit THO1/HPR1)
- ANIA_06143 (protein nup82)
- ANIA_05717 (nuclear import receptor PSE1)
- ANIA_02226 (putative THO complex component (Rlr1))
- ANIA_03864 (protein nxtA)
- ANIA_01190 (protein nup84)
- ANIA_06651 (putative mRNA-nucleus export ATPase (Elf1))
- ANIA_09398 (snoRNA-binding rRNA-processing protein ENP1)
- ANIA_07726 (protein sac3)
- ANIA_01157 (protein gle1)
- ANIA_01238 (protein nup120)
- ANIA_06175 (uncharacterized protein)
- ANIA_04293 (protein nup133)
- ANIA_05499 (protein mlp1)
- iws1
- ANIA_09509 (SAP domain-containing protein)
- nic96 (linker nucleoporin NIC96)
- ANIA_06507 (NCBP1 family protein)
- spt6 (chromatin-remodeling histone chaperone SPT6)
- ANIA_05482 (Ran GTPase)
- dbp5 (ATP-dependent RNA helicase DBP5)

Identifier: GO:0051028
Parent terms: is a RNA transport
Child terms with annotated genes: mRNA export from nucleus (28)
